Organism: Homo sapiens
Source: Probes & Drugs

Targets (7):
- ACVR1B (activin A receptor type 1B): inhibitor; biochemical pActivity 7.89; cellular pActivity 8.0
- KCNH2 (potassium voltage-gated channel subfamily H member 2): cellular pActivity 4.51
- KDR (kinase insert domain receptor): biochemical pActivity 7.01
- MAPK14 (mitogen-activated protein kinase 14): biochemical pActivity 5.66
- RIPK2 (receptor interacting serine/threonine kinase 2): biochemical pActivity 7.27
- TGFB1 (transforming growth factor beta 1): biochemical pActivity 7.89
- TGFBR1 (transforming growth factor beta receptor 1): inhibitor, modulator; biochemical pActivity 7.96; cellular pActivity 7.96; drug target

Compound: vactosertib
